Organism: Xenopus tropicalis
Source: Alliance of Genome Resources disease annotations
Evidence codes: IEA electronic annotation

Associated genes (2):
- fgfr1 (fibroblast growth factor receptor 1): implicated via orthology, IEA based on FGFR1 (Hsa)
- fgfr2 (fibroblast growth factor receptor 2): implicated via orthology, IEA based on FGFR2 (Hsa)

Disease: Jackson-Weiss syndrome
A syndrome characterized by craniosynostosis, midfacial hypoplasia, and foot malformations that has material basis in heterozygous mutation in the FGFR2 gene on chromosome 10q26.13.
Identifier: DOID:0111337
Synonyms: acrocephalosyndactyly Jackson Weiss type; craniosynostosis, midfacial hypoplasia, and foot abnormalities; craniosynostosis-midfacial hypoplasia-foot abnormalities syndrome; enlarged great toes and craniofacial abnormalities; JWS
Parent terms: is a autosomal recessive disease; is a syndrome; is a craniosynostosis; is a Congenital Foot Deformities
